GO term: long-chain fatty-acyl-CoA metabolic process
Species: Saccharomyces cerevisiae S288C
Database: Gene Ontology annotations
Description: The chemical reactions and pathways involving long-chain fatty-acyl-CoAs, any derivative of coenzyme A in which the sulfhydryl group is in a thioester linkage with a long-chain fatty-acyl group. A long-chain fatty acid has an aliphatic tail containing 13 to 22 carbons.
Identifier: GO:0035336
Synonyms: long-chain fatty acyl CoA metabolic process; long-chain fatty acyl-CoA metabolism
Parent terms: is a fatty-acyl-CoA metabolic process
Aspect: biological process
Evidence codes: IBA biological aspect of ancestor; IGI genetic interaction; IMP mutant phenotype

Genes annotated directly (3):
- FAA4 (long-chain fatty acid-CoA ligase FAA4): involved in, IGI with FAA1 PMID:11477098; IMP PMID:11477098; IBA
- FAA3 (long-chain fatty acid-CoA ligase FAA3): involved in, IBA
- FAA1 (long-chain fatty acid-CoA ligase FAA1): involved in, IGI with FAA4 PMID:11477098; IMP PMID:11477098; IBA
